ZNF302 (zinc finger protein 302)
Homo sapiens, ChEA3 tissue library, innate immunity

Content: genes co-expressed with the factor in samples of this tissue

Co-expressed genes (300):
LRRC69, KCNJ3, FGF23, PRRG3, AC016727.3, RPS6KA6, PRR13P5, NEUROD2, MTND6P33, AL928654.7, LCMT2, PES1P2, RPS12P18, UTS2B, MBD3L1, GMFB, RPS29P12, RPL36A-HNRNPH2, RP13-650G11.1, RP11-691N7.6, RP1-102G20.2, CNNM2, APOOL, RPL21P75, DEFA6,
B3GAT2, ATAD3C, FSCN3, CARMIL1, AC007389.2, FRG1HP, RPL34, NCALD, GRIP2, GTF2H5, FTLP8, PLEKHA3, NPM1P40, RPS29, RPL5P13, C2orf68, PAQR7, RRN3P3, SDR42E2, AC009362.2, RP11-631M6.2, FAM110D, ACYP2, HYPK, NDUFB6,
RP11-601I15.1, RP11-118F2.2, KCNJ15, RPS15A, PCDHGA10, RP1-269O5.3, KCNJ2, COX17, NRBF2P3, RP3-476K8.4, DDTL, RP11-124D2.1, TZMP1, SYNC, GPR37L1, FABP5P12, TIMM8B, LSM5, SLIRP, RPL12P46, LSM8, RP4-533D7.3, BTN3A2, BTNL8, COX7B,
GDPGP1, PRR34, RPL41, NDUFAF2, BOLA2, NDUFB1, FTLP4, RPS29P6, C12orf57, COMMD6, RPLP1, ATP5MJ, MRPL1, ATP5F1E, RPL17P2, TMA7, SLITRK5, RP11-644F5.17, RPL12P40, RPL17-C18orf32, FTLP5, RPS28, RPL21P2, C1orf56, PPP1R2C,
RP11-331G2.6, BOLA3, RPSAP48, HEPACAM, CHURC1-FNTB, TMEM258, ZNF121, HAMP, RPS12P24, UQCR11, LSM6, RP11-22C11.1, NDUFV3, UQCC5, RP11-108M9.5, MTLN, RP11-452N17.1, PFDN4, MRPL57, RP11-87C12.2, CIMIP2A, RBX1, LYPD2, RP11-211G3.2, RPS14,
PARD6B, LRTOMT, RP11-820K3.3, UQCRQ, MCMDC2, RPL22L1, SMDT1, PIN4, NSA2, ST20, MRPL33, RP11-307I2.1, MAST4, RBMX2P3, MLLT3, ZNG1E, MTIF3, CDY7P, COX16, CRIPT, TPT1P7, RPL21P131, SYF2, AC007387.2, TOMM7,
MRPS18C, BNIP3P29, CACNA1A, MPLKIP, ATP6V1C2, YAF2, KGD4, RSRC1, RPS21, UQCC2, RPL17P41, SMIM26, ATP5ME, CTC-260F20.3, NDUFA7, NDUFB4, RP11-38O23.4, AGBL5, CISD1, OPHN1, DMAC2L, RP11-170N16.1, RPL32, PRICKLE4, PLA2G2A,
PET100, COX7A2, GGCX, ELOCP31, RPS26, RP11-211A18.2, DLEC1, FAM133DP, RPL21P32, MRPS33, MRPS21, SLC51B, SLPI, RWDD1, PRR29, CMC1, SINHCAFP3, RP4-682E18.1, RPS19, RPS23P3, SVIP, P2RX5-TAX1BP3, FAM133B, STMP1, CKLF,
FABP5P3, TSLIG1, COX20, KNOP1, ATP5MKP1, DNAJC15, PCBD2, PSMG4, RPL21P10, ORC6, FAM204A, ZBED11, RPL38, SPINK9, SHOX, C2CD3, RP11-44I10.5, COX7C, RPL34P31, MTND2P9, RPS27A, CCDC175, C22orf39, PTMAP4, HYCC2,
TMEM107, C1DP1, TBCA, NDUFA3, CISD2, LY96, SPATA1, SNX22, RPL12P16, NEUROD1, TPRKB, LSM3, RPS27L, FAM106DP, LIPH, RPL35A, RP11-195F19.5, ZNHIT1, MARVELD2, NDUFA2, PIGP, APOBEC3D, RP11-126M14.1, SETP15, FLVCR1,
TMEM184A, COPS9, CFAP107, CTC-479C5.12, FABP5P6, TMEM256, SNRPG, CATIP, RP11-864N7.1, CTAG1A, RBIS, COX5B, MTHFD2L, PRG4, RP11-6J24.3, NKAP, PIGBOS1, FOXR1, RPL39, USP8, DRC8, LMOD3, LRRC2, SPATA33, SLC25A53,
CTB-50L17.14, C15orf40, FMC1, OR6W1P, MAFF, RP11-438P9.1, IRF2BPL, RP11-435P24.2, DMAC1, RP11-36C20.1, AC017079.4, SLITRK4, RP11-317G22.2, PTRHD1, ZCRB1, AC092933.3, KLF2, CFAP68, ZNF891, CYP3A5, POLR2I, MRPL53, SYCE1L, SLC2A4, TIMM10
